# ZNF329 (zinc finger protein 329)

Organism: Homo sapiens
Source: TFLink, small- and large-scale evidence

Targets (492):
AAR2, AARS2, ABCD2, ACOX1, ADAMTSL4, ADAP2, ADAT2, ADGRB3, ADGRE2, ADGRL1, ADPGK, AGGF1, AKAP10, ALDH3A1, ALG9, ALKBH3, ANKRD18A, ANKRD34A, ANKRD40, ANKRD46, ANO8, AOC2, AP3S1, AP3S2, ARHGEF28,
ARID1A, ARID4B, ARLN, ASAP1, ASH2L, ATAD2, ATG12, ATP5F1B, ATP5MC1, ATP8B2, AURKAIP1, AVPR1B, AZIN1, B4GALNT1, B4GALT6, BANF1, BCKDK, BCL7C, BCL9, BDKRB2, BLOC1S6, BMP7, BMS1, BORCS7, BORCS7-ASMT,
BORCS8, BPIFA2, C12orf76, C17orf75, C18orf21, C19orf47, C3orf38, CAMK2G, CANX, CASP7, CCAR2, CCDC57, CCDC88A, CCNH, CD6, CDC16, CDC42SE1, CDC50A, CDK1, CDK11A, CDK12, CDK5RAP1, CEBPG, CENPW, CFAP298,
CFAP298-TCP10L, CFAP52, CFD, CGGBP1, CLIP1, CMTR1, CNIH3, CNTNAP2, COG2, COLGALT1, COMMD10, COPS7B, COQ8A, COX11, COX16, CUL4A, CWC27, CXorf58, CYP3A5, CYP4F11, CYP4F3, CYREN, DAGLB, DCP1A, DDX55,
DGUOK, DISC1, DMAP1, DNAH2, DNAJC2, DNAJC25, DNAJC25-GNG10, DPP9, DSN1, DST, DSTYK, DTWD1, DUSP6, EFCAB7, EGLN2, EIF1AD, EIF2AK4, EIF2D, ENPP3, ERCC8, EXD2, EXD3, FAAH, FAM162A, FAM227B,
FAM228B, FAM234B, FANCC, FAT3, FCGRT, FOXJ3, FRA10AC1, FUT4, FZD3, GABPB2, GALNT13, GARRE1, GATC, GBA1, GCN1, GDAP1, GFM2, GGPS1, GIN1, GLIPR1L1, GLOD4, GOSR1, GPBP1L1, GRB2, GRSF1,
GSTCD, GTF3C3, GTPBP3, GULP1, HDAC2, HDGF, HECTD1, HES1, HIPK3, HMGB1, HRK, HROB, HSD17B11, HSP90AB1, HYOU1, IFI6, IFT46, IFT56, IFTAP, IGHMBP2, IL21R, INTS12, INTS14, INTS5, IPO4,
ISLR2, IST1, ISYNA1, ITFG2, ITGB3BP, ITIH4, JMJD1C, JRK, KANK2, KBTBD4, KCNMA1, KCTD10, KCTD5, KHDC1, KIF1B, KIF2A, KLHL12, KMT2A, LAMA3, LCA5, LDAF1, LDLR, LHFPL7, LNPEP, LRP12,
LRRC49, LRTOMT, LSG1, MAFB, MALT1, MAN2C1, MANEAL, MAP3K6, MAPK14, MAPK8IP3, MARK4, MAX, MCF2L, MCM3AP, MDN1, MED23, MEF2B, MIA3, MICALL2, MIX23, MKNK2, MKRN2, MRM3, MRPL21, MRPL44,
MRPS31, MSL1, MT-ND1, MT-ND6, MTF2, MTIF2, MTMR9, MTR, MTX3, MYO15A, MYO1B, NACC2, NBPF1, NCOR1, NDUFAF1, NDUFAF2, NDUFS3, NDUFS7, NEK3, NFX1, NGFR, NME1, NME2, NOXA1, NPTX1,
NSA2, NSL1, NT5DC3, NUF2, NUMA1, NUP205, NVL, OCRL, ORMDL3, OSBP2, OSBPL2, OTUD7B, P3H2, PACSIN3, PAFAH2, PAQR4, PBK, PCID2, PCLAF, PDCD10, PDE6D, PEX13, PEX3, PFKL, PFKP,
PHIP, PIGL, PIGN, PIK3R1, PIWIL4, PKIB, PKM, PKMYT1, PKN1, PLD3, PLEKHM3, PLIN3, PLXNB3, POFUT3, POLDIP3, POLR2A, POLR3C, POLR3GL, POLR3K, PPFIA3, PPIP5K2, PPP4R3A, PRKCI, PRPF40B, PSCA,
PSD, PSMC2, PUS10, PWWP3A, QRICH1, RAB30, RAB4B, RAB9A, RAD52, RAI1, RBBP5, RC3H2, RCAN1, RDH14, RELA, RELCH, REX1BD, REXO4, RFLNA, RFXANK, RGL2, RGS16, RGS5, RNF115, RNF121,
RNF220, RNF6, RPL27, RPL37, RPL6, RPS12, RPS18, RPS19, RPS20, RPS4X, RPS7, RSAD1, RSPH4A, RSRC1, RSRP1, RUFY2, RWDD1, S100A2, SAMD4B, SAR1B, SARS2, SAT2, SEC22B, SERP1, SERPINI1,
SF3A3, SF3B6, SHBG, SLC24A1, SLC25A13, SLC25A23, SLC25A42, SLC35A3, SLC37A3, SLC38A4, SLC39A3, SLC41A1, SLC41A2, SLC44A1, SLX9, SMG5, SMG8, SMIM8, SMOX, SNCA, SNRNP25, SNRPB, SNUPN, SOCS2, SPAG4,
SPNS1, SPRYD7, SREBF1, SREK1IP1, SRFBP1, SRP54, SSBP1, SSBP4, ST6GALNAC2, ST7, STAT3, STIL, STKLD1, STN1, STOML1, STUM, STX16, STX16-NPEPL1, STX8, STXBP4, SUPT3H, SURF4, SYNPO2, TACO1, TAF1C,
TARS2, TARS3, TATDN3, TBC1D19, TBC1D9B, TBCE, TDRKH, TEFM, TEN1, TEX53, THAP10, THBS4, TM6SF2, TMA16, TMBIM4, TMC5, TMC7, TMEM101, TMEM120B, TMEM127, TMEM161A, TMEM242, TMEM69, TMEM79, TMEM9B,
TNIP1, TNIP2, TOMM6, TOR1AIP1, TPSAB1, TPSB2, TPSD1, TRADD, TRDMT1, TRIAP1, TRIB1, TRIM2, TRIP4, TRPM7, TSEN15, TSLIG3B, TTI2, TUBGCP3, UBE2J1, UNC80, UQCC6, USP30, USPL1, VPS13B, VPS36,
VPS51, VPS52, VPS9D1, VTA1, VWA8, WDR11, WDR26, WDR36, WTIP, XTBD1, YAP1, YBEY, ZBTB38, ZBTB4, ZBTB40, ZC3HC1, ZDHHC12, ZFP14, ZFYVE9, ZKSCAN4, ZMPSTE24, ZMYND8, ZNF133, ZNF136, ZNF165,
ZNF225, ZNF227, ZNF260, ZNF276, ZNF391, ZNF404, ZNF461, ZNF518A, ZNF540, ZNF579, ZNF688, ZNF724, ZNF780A, ZNF786, ZNF790, ZNF821, ZNF846
